Organism: Homo sapiens
Source: miEAA, miRTarBase mature

microRNAs (21):
- hsa-miR-526b-5p
- hsa-miR-6877-3p
- hsa-miR-3153
- hsa-miR-6506-5p
- hsa-miR-877-3p
- hsa-miR-4709-3p
- hsa-miR-2682-3p
- hsa-miR-7-5p
- hsa-miR-4635
- hsa-miR-1-3p
- hsa-miR-6849-3p
- hsa-miR-3192-5p
- hsa-miR-6733-5p
- hsa-miR-4314
- hsa-miR-6819-3p
- hsa-miR-6781-3p
- hsa-miR-619-5p
- hsa-miR-6739-5p
- hsa-miR-181a-5p
- hsa-miR-3182
- hsa-miR-4668-5p

microRNA set: AP1M1
